LRFN3 (Homo sapiens): relations recorded in curated interaction databases

LRFN3 interacts with ADAM21 (IntAct/BioGRID) [PMID 28514442, 33961781]; B3GNT3 (BioGRID) [PMID 26186194]; BRICD5 (BioGRID) [PMID 33961781]; C1QB (BioGRID) [PMID 33961781]; C1QTNF7 (BioGRID) [PMID 33961781]; C1orf54 (BioGRID) [PMID 33961781]; CD1B (BioGRID) [PMID 26186194]; CFC1 (BioGRID) [PMID 33961781]; CLEC12B (BioGRID) [PMID 33961781]; CLEC2B (BioGRID) [PMID 33961781]; CLRN2 (BioGRID) [PMID 33961781]; CRIPTO (IntAct/BioGRID) [PMID 28514442, 33961781]; CRLF2 (BioGRID) [PMID 33961781]; CXCL6 (BioGRID) [PMID 26186194]; DEFA1 (IntAct/BioGRID) [PMID 28514442]; DEFA1B (IntAct/BioGRID) [PMID 28514442]; DPEP2 (IntAct/BioGRID) [PMID 26186194, 28514442, 33961781]; ECEL1 (BioGRID) [PMID 33961781]; ELSPBP1 (BioGRID) [PMID 33961781]; FBXO2 (BioGRID) [PMID 33961781]; GAA (BioGRID) [PMID 33961781]; GGH (BioGRID) [PMID 33961781]; GLT8D2 (BioGRID) [PMID 26186194]; HLA-C (BioGRID) [PMID 26186194]; HLA-DRA (BioGRID) [PMID 26186194].
LRFN3 interacts with HLA-E (BioGRID) [PMID 33961781]; HTR3C (IntAct/BioGRID) [PMID 26186194, 28514442, 33961781]; ISLR (BioGRID) [PMID 26186194]; ITM2B (BioGRID) [PMID 26186194]; LGI1 (BioGRID) [PMID 33961781]; LLCFC1 (BioGRID) [PMID 33961781]; LRRTM1 (IntAct/BioGRID) [PMID 28514442, 33961781]; LYPD4 (IntAct/BioGRID) [PMID 28514442, 33961781]; LYZL1 (BioGRID) [PMID 33961781]; MFAP4 (BioGRID) [PMID 33961781]; MPPE1 (IntAct/BioGRID) [PMID 28514442, 33961781]; NAAA (BioGRID) [PMID 33961781]; NCR3 (BioGRID) [PMID 33961781]; PON2 (BioGRID) [PMID 26186194, 33961781]; PRG2 (BioGRID) [PMID 33961781]; PTCH1 (IntAct/BioGRID) [PMID 26186194, 28514442, 33961781]; PTPRN (BioGRID) [PMID 33961781]; SCGB2A2 (BioGRID) [PMID 33961781]; SDF2L1 (BioGRID) [PMID 33961781]; SFTPC (BioGRID) [PMID 33961781]; SLC39A5 (IntAct/BioGRID) [PMID 28514442]; ST3GAL4 (IntAct/BioGRID) [PMID 26186194, 28514442, 33961781]; TAS1R2 (BioGRID) [PMID 33961781]; TMEM106A (BioGRID) [PMID 33961781]; TMPRSS11B (IntAct/BioGRID) [PMID 28514442, 33961781].
LRFN3 interacts with TMPRSS3 (IntAct/BioGRID) [PMID 28514442, 33961781]; TNFSF18 (BioGRID) [PMID 33961781]; VAMP5 (BioGRID) [PMID 33961781]; VEGFB (BioGRID) [PMID 26186194]; VIRMA (BioGRID) [PMID 29507755]; VSIG4 (BioGRID) [PMID 33961781]; WDR25 (BioGRID) [PMID 33961781].